Organism: Mus musculus
Source: Mouse Genome Informatics, Mammalian Phenotype annotations of single-gene genotypes

Genes whose perturbation gives this phenotype (11):
- Dlx5 (distal-less homeobox 5): Dlx5<tm1Jlr>/Dlx5<tm1Jlr> PMID:10433912
- Eya1 (EYA transcriptional coactivator and phosphatase 1): Eya1<tm1Rilm>/Eya1<tm1Rilm> PMID:10471511; Eya1<tm1Rilm>/Eya1<tm1Rilm> PMID:16916509; Eya1<bor>/Eya1<tm1Rilm> PMID:18678597
- Fgf3 (fibroblast growth factor 3): Fgf3<tm1Mrc>/Fgf3<tm1Mrc> PMID:8223243
- Gbx2 (gastrulation brain homeobox 2): Gbx2<tm1.1Mrt>/Gbx2<tm1.1Mrt> PMID:15829521
- Hoxa1 (homeobox A1): Hoxa1<tm1Ipc>/Hoxa1<tm1Ipc> PMID:11528388; Hoxa1<tm1Mrc>/Hoxa1<tm1Mrc> PMID:1346922
- Mafb (MAF bZIP transcription factor B): Mafb<kr>/Mafb<kr> PMID:4758758
- pr (porcine tail): pr/pr
- Shh (sonic hedgehog signaling molecule): Shh<tm1Chg>/Shh<tm1Chg> PMID:12231626
- Sig (sightless): Sig/Sig
- Slc25a13 (solute carrier family 25 (mitochondrial carrier, adenine nucleotide translocator), member 13): Slc25a13<hspn>/Slc25a13<hspn> PMID:29301908
- Wt (waltzer-type): Wt/Wt PMID:5814491

Phenotype: absent endolymphatic duct
missing small membranous canal of the inner ear; connecting membranous labyrinth with the endolymphatic sac
Identifier: MP:0000041
Parent terms: is a abnormal endolymphatic duct morphology
